IL1RAPL1 (Homo sapiens): relations recorded in curated interaction databases

IL1RAPL1 interacts with ARHGAP22 (BioGRID) [PMID 21926414]; CFTR (IntAct/BioGRID) [PMID 17110338]; NCS1 (BioGRID/HPRD) [PMID 12783849]; NR3C1 (BioGRID) [PMID 31182584]; NUDCD2 (BioGRID) [PMID 32665550]; PTPRD (BioGRID) [PMID 21926414].